PMC6420765-12864 2019 5550 MOESM5 ESM.xlsx-D9 Vs D15-Unnamed 4 CENPX
Homo sapiens, Enrichr library Rummagene transcription factors

Study: PMC6420765
Set type: gene sets mined from supplementary tables of open-access papers
Resource: https://rummagene.com/

Genes (42):
AARD, ADAM28, APELA, B3GALT1, BNIPL, CD40, CENPU, CYP1B1, DGKI, EPHB6, ESPL1, FAM110D, FOXC1, FOXI2, GNG11, GPR183, GREM1, H2BC5, HCRT, HPGD, HPX, IGSF9, KLHDC7A, L1TD1, LRRC55,
MNDA, NR6A1, PCLAF, PDE1B, PIMREG, PLP1, PRDM1, PYCARD, PYHIN1, RASSF10, SEC11C, SIX3, SLC7A3, SPRY4, UCHL1, VGF, ZSCAN10
